hyperlipoproteinemia type III
Danio rerio, Alliance of Genome Resources disease annotations

A familial hyperlipidemia that has material basis in by homozygous, compound heterozygous, or heterozygous mutation in the APOE gene on chromosome 19q13.

Identifier: DOID:3145
Synonyms: apolipoprotein E, deficiency or defect of; carbohydrate induced hyperlipemia; Dysbetalipoproteinemia; DYSBETALIPOPROTEINEMIA DUE TO DEFECT IN APOLIPOPROTEIN E-d; Familial Dysbetalipoproteinemia; familial hypercholesterolaemia with hyperlipaemia
Parent terms: is a Apolipoprotein E, Deficiency or Defect of; is a Hyperlipoproteinemias
Evidence codes: IEA electronic annotation

Associated genes (2):
- apoea (apolipoprotein Ea): implicated via orthology, IEA based on APOE (Hsa)
- apoeb (apolipoprotein Eb): implicated via orthology, IEA based on APOE (Hsa)
